Organism: Homo sapiens
Source: miEAA, miRTarBase mature

microRNAs (6):
hsa-miR-186-5p, hsa-miR-19a-3p, hsa-miR-19b-3p, hsa-miR-34a-5p, hsa-miR-484, hsa-miR-877-5p

microRNA set: RNF167
